M16.39
Homo sapiens, BloodGen3 blood transcription modules

Module aggregate: A8
Method: co-expression across 16 blood transcriptome conditions

Genes (52):
- KBTBD4 (kelch repeat and BTB domain containing 4)
- SERPINF1 (serpin family F member 1)
- MATK (megakaryocyte-associated tyrosine kinase)
- RNF126P1 (ring finger protein 126 pseudogene 1)
- HS.495041
- HS.511718
- LRRC26 (leucine rich repeat containing 26)
- PRPF6 (pre-mRNA processing factor 6)
- MEI1 (meiotic double-stranded break formation protein 1)
- SIK1 (salt inducible kinase 1)
- HEXIM2 (HEXIM P-TEFb complex subunit 2)
- SLC3A2 (solute carrier family 3 member 2)
- ANKLE1 (ankyrin repeat and LEM domain containing 1)
- ZNRD2 (zinc ribbon domain containing 2)
- CPTP (ceramide-1-phosphate transfer protein)
- NCAPH2 (non-SMC condensin II complex subunit H2)
- LOC649169
- DLGAP2 (DLG associated protein 2)
- DOK2 (docking protein 2)
- EMC6 (ER membrane protein complex subunit 6)
- DEFB119 (defensin beta 119)
- PDGFRA (platelet derived growth factor receptor alpha)
- LOC389816
- ZDHHC1 (zDHHC palmitoyltransferase 1)
- KCTD15 (potassium channel tetramerization domain containing 15)
- DPP7 (dipeptidyl peptidase 7)
- MGC72080
- LOC641788
- PHYH (phytanoyl-CoA 2-hydroxylase)
- PSMD9 (proteasome 26S subunit, non-ATPase 9)
- ZNF512B (zinc finger protein 512B)
- CYTH2 (cytohesin 2)
- TMEM191B (transmembrane protein 191B)
- PYGO2 (pygopus family PHD finger 2)
- RRP7A (ribosomal RNA processing 7 homolog A)
- CALB2 (calbindin 2)
- STAG3 (STAG3 cohesin complex component)
- CELSR1 (cadherin EGF LAG seven-pass G-type receptor 1)
- SPRYD4 (SPRY domain containing 4)
- ARFRP1 (ARF related protein 1)
- BOLA2 (bolA family member 2)
- LOC649571
- PPP2R2D (protein phosphatase 2 regulatory subunit Bdelta)
- DUSP26 (dual specificity phosphatase 26)
- LOC284194
- LOC645442
- ZXDB (zinc finger X-linked duplicated B)
- SGTA (small glutamine rich tetratricopeptide repeat co-chaperone alpha)
- CCDC51 (coiled-coil domain containing 51)
- BTNL2 (butyrophilin like 2)
- POMC (proopiomelanocortin)
- FIZ1 (FLT3 interacting zinc finger 1)
